Organism: Homo sapiens
Source: miEAA, miRTarBase mature

microRNAs (9):
- hsa-miR-128-2-5p
- hsa-miR-6877-5p
- hsa-miR-3184-5p
- hsa-miR-658
- hsa-miR-423-5p
- hsa-miR-1827
- hsa-miR-6770-5p
- hsa-miR-128-1-5p
- hsa-miR-25-5p

microRNA set: LIMS2
